Organism: Canis lupus familiaris
Source: Gene Ontology annotations
Aspect: molecular function
Evidence codes: IEA electronic annotation

Genes annotated directly (1):
- FHIT (fragile histidine triad diadenosine triphosphatase): enables, IEA

GO term: adenylylsulfate-ammonia adenylyltransferase activity
Catalysis of the reaction: 5'-adenylyl sulfate + NH4 = adenosine 5'-phosphoramidate + 2 H+ + sulfate.
Identifier: GO:0047352
Synonyms: adenylylsulphate-ammonia adenylyltransferase activity
Parent terms: is a adenylyltransferase activity
